absent hypaxial muscle
Mus musculus, Mouse Genome Informatics, Mammalian Phenotype annotations of single-gene genotypes

absence of the muscles derived from the lateral myotome and lateral portion of the dermomyotome; these include the thoracic intercostal and abdominal muscles, limb muscles and superficial back muscles, as well as the diaphragm and the tip of the tongue

Identifier: MP:0006284
Parent terms: is a abnormal hypaxial muscle morphology

Genes whose perturbation gives this phenotype (2):
- Lbx1 (ladybird homeobox 1): Lbx1<tm1Gld>/Lbx1<tm1Gld> PMID:10603357
- Pax3 (paired box 3): Pax3<tm2Joe>/Pax3<tm2Joe> PMID:20045680
